tongue carcinoma
Danio rerio, Alliance of Genome Resources disease annotations

A tongue cancer that derives from epithelial cells that cover the surface of the tongue.

Identifier: DOID:0080641
Parent terms: is a carcinoma; is a tongue cancer
Evidence codes: IEA electronic annotation

Associated genes (2):
- bub1ba (BUB1 mitotic checkpoint serine/threonine kinase Ba): marker via orthology, IEA based on BUB1B (Hsa)
- bub1bb (BUB1 mitotic checkpoint serine/threonine kinase Bb): marker via orthology, IEA based on BUB1B (Hsa)
